# SPNS2

Organism: Homo sapiens
Source: miEAA, miRTarBase mature

microRNAs (7):
- hsa-miR-6734-3p
- hsa-miR-3667-3p
- hsa-miR-6837-5p
- hsa-miR-4685-5p
- hsa-miR-8485
- hsa-miR-7113-5p
- hsa-miR-335-5p
